EXT1
Homo sapiens, miEAA, miRTarBase mature

microRNAs (42):
- hsa-miR-195-5p
- hsa-miR-6739-5p
- hsa-miR-6077
- hsa-miR-6074
- hsa-miR-3153
- hsa-miR-4648
- hsa-miR-6733-5p
- hsa-miR-375-3p
- hsa-miR-6124
- hsa-miR-4524b-5p
- hsa-miR-203a-3p
- hsa-miR-6838-5p
- hsa-miR-15a-5p
- hsa-miR-424-5p
- hsa-miR-4769-5p
- hsa-miR-4646-5p
- hsa-miR-5196-5p
- hsa-miR-3133
- hsa-miR-6859-3p
- hsa-miR-4654
- hsa-miR-15b-5p
- hsa-miR-4524a-5p
- hsa-miR-513b-5p
- hsa-miR-646
- hsa-miR-16-5p
- hsa-miR-497-5p
- hsa-miR-5003-5p
- hsa-miR-134-3p
- hsa-miR-6778-5p
- hsa-miR-320a-3p
- hsa-miR-503-5p
- hsa-miR-7114-5p
- hsa-miR-4668-5p
- hsa-miR-4747-5p
- hsa-miR-186-5p
- hsa-miR-654-3p
- hsa-miR-510-3p
- hsa-miR-218-5p
- hsa-miR-6846-3p
- hsa-miR-204-3p
- hsa-miR-1233-5p
- hsa-miR-2278
